Relations of Homo sapiens PPP1CA in MSigDB transcription factor motif sets, through Pathway Commons

PPP1CA has its expression controlled by E2F1; ELK1; FOXO4; GTF3A; MAZ; MYOD1; SP1; SPI1.